# MBD2 (methyl-CpG binding domain protein 2) (part 1 of 3)

Organism: Homo sapiens
Source: GTRD 20.06
Method: at least one ChIP-seq meta-cluster of the factor in the promoter, -1000 to +100 bp from the transcription start site

Bound genes (8635):
A1BG, A1BG-AS1, AAAS, AAGAB, AAK1, AAMP, AANAT, AAR2, AARS1, AARS2, AARSD1, AASDHPPT, AATF, ABAT, ABCA11P, ABCA13, ABCA17P, ABCA2, ABCA7, ABCB4, ABCB6, ABCB7, ABCB8, ABCC3, ABCD1P2,
ABCF2, ABHD1, ABHD12, ABHD12B, ABHD16A, ABHD17B, ABHD17C, ABHD2, ABHD5, ABHD8, ABITRAM, ABLIM2, ABO, ABR, ABRAXAS2, ABT1, ABTB1, ABTB2, ABTB3, AC001226.1, AC002094.4, AC002310.2, AC002310.4, AC002368.1, AC002470.1,
AC002551.1, AC003070.1, AC003101.2, AC004053.1, AC004528.2, AC004771.4, AC004803.1, AC004832.4, AC004839.2, AC004882.2, AC004908.2, AC005072.1, AC005096.1, AC005225.2, AC005288.1, AC005523.1, AC005586.2, AC005597.1, AC005606.2, AC005609.2, AC005618.2, AC005696.1, AC005746.2, AC005759.1, AC005786.2,
AC005828.3, AC005920.1, AC006116.9, AC006238.1, AC006450.2, AC006581.1, AC007384.1, AC007405.2, AC007881.3, AC007923.1, AC007993.2, AC008060.2, AC008403.3, AC008443.3, AC008572.1, AC008686.1, AC008734.2, AC008735.1, AC008735.2, AC008735.4, AC008736.2, AC008897.2, AC008957.3, AC008966.2, AC009065.1,
AC009088.3, AC009093.4, AC009118.2, AC009126.1, AC009133.4, AC009309.1, AC009403.2, AC009487.1, AC009487.3, AC009522.1, AC010205.1, AC010223.1, AC010271.2, AC010280.1, AC010319.3, AC010333.3, AC010487.3, AC010542.5, AC010654.1, AC010913.1, AC010969.1, AC010980.1, AC011445.2, AC011461.1, AC011473.3,
AC011484.1, AC011498.1, AC011498.2, AC011676.1, AC011815.1, AC012307.1, AC012313.9, AC012485.1, AC012574.1, AC012676.3, AC013394.1, AC013565.3, AC015726.2, AC015795.1, AC015802.4, AC015849.2, AC015908.4, AC016027.1, AC016257.1, AC016738.1, AC016773.1, AC016822.1, AC018553.1, AC018653.3, AC020765.2,
AC020922.4, AC020928.2, AC021087.4, AC021549.1, AC022098.4, AC022113.1, AC022146.2, AC022154.1, AC022167.2, AC023347.1, AC023509.3, AC023669.1, AC024575.1, AC024651.2, AC025048.1, AC025580.3, AC026191.1, AC026471.3, AC026471.5, AC027031.2, AC027088.1, AC027243.1, AC027243.2, AC027307.1, AC027449.1,
AC027644.3, AC027801.1, AC034102.3, AC034206.1, AC040904.1, AC040934.1, AC044873.1, AC051619.6, AC053503.5, AC061975.1, AC067930.1, AC068205.2, AC068473.5, AC068724.1, AC068987.2, AC068993.2, AC069148.1, AC069185.1, AC069213.1, AC073389.1, AC073842.2, AC078846.1, AC079305.1, AC079447.1, AC079949.1,
AC079949.2, AC080013.5, AC080129.1, AC083880.1, AC084018.1, AC084125.1, AC084864.1, AC087386.1, AC087388.1, AC087521.3, AC087623.2, AC090826.2, AC090844.2, AC091212.1, AC091271.1, AC091564.5, AC091588.1, AC091729.2, AC091965.1, AC092118.2, AC092127.1, AC092295.1, AC092535.4, AC092567.1, AC092720.1,
AC092944.1, AC093072.1, AC093249.2, AC093503.1, AC093702.1, AC095057.2, AC096920.1, AC097724.1, AC099567.1, AC100778.3, AC103591.3, AC103724.3, AC103952.1, AC104461.1, AC105137.2, AC105393.1, AC105935.1, AC106782.5, AC106791.2, AC106886.3, AC107072.1, AC107373.2, AC108002.1, AC110285.6, AC113194.1,
AC114271.1, AC114489.1, AC114956.3, AC116351.2, AC118553.1, AC119403.1, AC119427.1, AC120498.10, AC120498.8, AC123595.2, AC124067.4, AC124069.1, AC124276.1, AC125603.1, AC126175.2, AC126696.1, AC127002.2, AC132872.1, AC133550.3, AC134349.1, AC135048.2, AC135048.3, AC135050.3, AC135050.5, AC135279.4,
AC135782.3, AC137630.3, AC139530.1, AC142472.1, AC145285.3, AC145285.6, AC211476.2, AC231533.1, AC233992.3, AC243547.2, AC243585.2, AC244517.11, AC245052.1, AC245100.1, AC246787.2, ACAD10, ACAD8, ACAD9, ACADM, ACADVL, ACAP2, ACAT2, ACBD3, ACBD4, ACBD5,
ACE, ACHE, ACKR2, ACLY, ACOT12, ACOT4, ACOT8, ACOX3, ACOXL, ACP2, ACP5, ACRBP, ACSF2, ACSF3, ACSL1, ACSL3, ACSS3, ACTB, ACTG1, ACTG1P25, ACTL6A, ACTL6B, ACTMAP, ACTN1, ACTN1-DT,
ACTN3, ACTR1A, ACTR1B, ACTR2, ACTR3C, ACTR8, ACVR2A, ACYP1, ACYP2, AD000671.3, ADAD1, ADAD2, ADAD2-AS1, ADAM17, ADAM23, ADAM30, ADAM32, ADAM9, ADAMTS16, ADAMTS16-DT, ADAMTS17, ADAMTS18, ADAMTS19, ADAMTS2, ADAMTS7,
ADAMTS7P1, ADAMTS9, ADAMTSL2, ADAMTSL3, ADAMTSL4, ADAMTSL5, ADAP1, ADAP2, ADARB1, ADAT1, ADAT2, ADAT3, ADCK1, ADCY1, ADCY10P1, ADCY2, ADCYAP1, ADCYAP1R1, ADD1, ADD2, ADGRA3P1, ADGRB1, ADGRB3, ADGRD1, ADGRE3,
ADGRF3, ADGRF4, ADGRL1-AS1, ADGRV1, ADH5, ADHFE1, ADI1, ADIPOR1, ADIPOR2, ADK, ADNP, ADNP2, ADO, ADORA2A, ADORA2B, ADPGK, ADPRHL1, ADPRM, ADPRS, ADRM1, ADSS1, ADSS2, AEN, AF106564.1, AF111167.1,
AF129075.2, AF186192.3, AFAP1L2, AFDN, AFF1, AFF4, AFG1L, AFG2B, AFG3L1P, AFG3L2, AFMID, AFTPH, AGAP2, AGAP3, AGBL5, AGFG2, AGK, AGK-DT, AGPAT1, AGPAT5, AGR3, AGRN, AHCTF1, AHCYL1, AHCYL2,
AHI1, AHRR, AHSA1, AIMP2, AIRIM, AJAP1, AK2, AK6, AK7, AKAP1, AKAP1-DT, AKAP10, AKAP12, AKAP19, AKAP5, AKAP8, AKAP8L, AKIRIN1, AKIRIN2, AKR1B1, AKR1D1, AKR1E2, AKT1, AKT1S1, AKT2,
AKTIP, AL008635.1, AL021578.1, AL023693.1, AL031432.3, AL031665.2, AL034428.1, AL035420.3, AL035701.1, AL049780.2, AL049870.3, AL049874.3, AL080276.2, AL109811.4, AL109945.1, AL117379.1, AL121759.2, AL121790.2, AL132642.1, AL133255.1, AL133499.1, AL135905.1, AL135960.1, AL136141.1, AL136985.2,
AL137026.1, AL137802.2, AL137856.1, AL138760.1, AL138762.1, AL138966.2, AL139035.1, AL139246.5, AL157871.6, AL158152.2, AL158835.2, AL160291.1, AL160313.1, AL160411.1, AL161645.1, AL161669.3, AL161756.1, AL161937.1, AL162171.1, AL162311.3, AL353593.1, AL353708.3, AL354707.1, AL355001.2, AL356441.1,
AL356488.2, AL356740.3, AL357314.1, AL358472.4, AL358613.2, AL358933.1, AL359182.1, AL359258.2, AL359397.1, AL359711.2, AL359878.1, AL360012.1, AL365436.2, AL390294.1, AL390860.1, AL390866.1, AL445288.1, AL450990.1, AL451085.1, AL512598.1, AL513211.1, AL513320.1, AL513327.1, AL589765.4, AL589843.1,
AL592424.1, AL596094.1, AL645608.7, AL645941.1, AL672277.1, AL683813.1, AL691482.3, AL731577.2, ALDH16A1, ALDH1A2, ALDH2, ALDH3B1, ALDH3B2, ALDH4A1, ALDH6A1, ALDH7A1, ALG1, ALG10, ALG11, ALG12, ALG13, ALG14, ALG3, ALG5, ALG6,
ALKAL1, ALKAL2, ALKBH1, ALKBH3, ALKBH3-AS1, ALKBH5, ALKBH6, ALKBH7, ALKBH8, ALYREF, AMACR, AMBRA1, AMD1, AMDHD2, AMH, AMN, AMN1, AMPD2, AMZ1, AMZ2P1, ANAPC11, ANAPC2, ANAPC5, ANAPC7, ANGEL1,
ANKEF1, ANKFY1, ANKHD1, ANKHD1-DT, ANKHD1-EIF4EBP3, ANKIB1, ANKLE1, ANKLE2, ANKMY1, ANKMY2, ANKRD1, ANKRD10, ANKRD11, ANKRD11-AS2, ANKRD12, ANKRD13A, ANKRD13D, ANKRD16, ANKRD17, ANKRD18B, ANKRD19P, ANKRD20A18P, ANKRD23, ANKRD27, ANKRD28,
ANKRD30BL, ANKRD33, ANKRD34B, ANKRD37, ANKRD39, ANKRD40, ANKRD46, ANKRD54, ANKRD60, ANKS1B, ANKS3, ANKZF1, ANO1, ANO10, ANO4, ANO7, ANP32A, ANP32E, ANPEP, ANTKMT, ANTXR2, ANXA2, ANXA4, AOPEP, AOX1,
AP000547.3, AP000769.2, AP000894.3, AP000936.1, AP000944.1, AP001046.1, AP001062.2, AP001160.3, AP001437.1, AP002807.1, AP003068.1, AP003419.2, AP003498.1, AP003555.2, AP003680.1, AP004609.3, AP005329.3, AP005901.2, AP006621.1, AP1G1, AP1M2, AP2A1, AP2S1, AP3B2, AP3D1,
AP3M2, AP3S1, AP3S2, AP4E1, AP4M1, AP5B1, AP5Z1, APBA2, APBA3, APC2, APCDD1L-DT, APH1A, APH1B, APIP, APLF, APLP2, APOLD1, APTR, APTX, AQP11, AQP4-AS1, AQP5, AQR, ARAF, ARAP1,
ARC, ARCN1, AREG, ARF1, ARF4, ARFGAP1, ARFGAP2, ARFGAP3, ARFRP1, ARGLU1, ARHGAP11A, ARHGAP11B-DT, ARHGAP19, ARHGAP19-SLIT1, ARHGAP20, ARHGAP22, ARHGAP27, ARHGAP32, ARHGAP33, ARHGAP39, ARHGAP4, ARHGAP45, ARHGAP8, ARHGDIA, ARHGDIB,
ARHGDIG, ARHGEF1, ARHGEF10, ARHGEF12, ARHGEF17, ARHGEF17-AS1, ARHGEF19, ARHGEF26-AS1, ARHGEF33, ARHGEF37, ARHGEF39, ARHGEF4, ARHGEF4-AS1, ARHGEF7, ARHGEF7-AS2, ARID1A, ARID2, ARID3B, ARID4A, ARID4B, ARID5A, ARIH1, ARK2N, ARL10, ARL13B,
ARL14EP, ARL15, ARL16, ARL17B, ARL2, ARL2-SNX15, ARL5B, ARL6IP1, ARL6IP6, ARL8BP1, ARMC1, ARMC5, ARMH1, ARMH3, ARMH4, ARNT, ARPC1B, ARPC4, ARPC4-TTLL3, ARPC5L, ARRB2, ARRDC1, ARRDC3, ARRDC4, ARSA,
ARSD, ARV1, ARVCF, ARX, ASAH1, ASAH2B, ASB18, ASB7, ASCC2, ASCL2, ASF1B, ASH1L, ASIC2, ASIC3, ASIC4, ASL, ASPA, ASPM, ASPSCR1, ASXL1, ASXL2, ASXL3, ASZ1, ATAD2, ATAD3A,
ATAD3B, ATAD5, ATE1, ATF1, ATF3, ATF4, ATF6, ATF6-DT, ATF6B, ATF7, ATF7-NPFF, ATF7IP2, ATG101, ATG12, ATG14, ATG16L1, ATG16L2, ATG2A, ATG4A, ATG4B, ATG4D, ATG9A, ATG9B, ATL2, ATL3,
ATN1, ATOSA, ATOX1, ATP11A, ATP11B, ATP11C, ATP13A1, ATP13A3, ATP13A4, ATP1B1, ATP2A2, ATP2B1, ATP2C1, ATP2C2, ATP5F1A, ATP5F1B, ATP5F1D, ATP5F1E, ATP5IF1, ATP5MC1, ATP5ME, ATP5MF, ATP5MF-PTCD1, ATP5MJ, ATP5PD,
ATP6AP1, ATP6AP1-DT, ATP6AP2, ATP6V0A2, ATP6V0A4, ATP6V0C, ATP6V0CP3, ATP6V1C2, ATP6V1E1, ATP6V1G2, ATP6V1G2-DDX39B, ATP6V1H, ATP7B, ATP8A1, ATP8B3, ATP9B, ATPAF2, ATPSCKMT, ATR, ATRAID, ATRNL1, ATXN1L, ATXN2L, ATXN3, ATXN7L1,
ATXN7L3, AUP1, AURKAIP1, AURKB, AVL9, AVPR1A, AXIN2, AZI2, AZIN1, AZIN2, B2M, B3GALNT2, B3GALT1-AS1, B3GALT4, B3GALT6, B3GALT9, B3GNT4, B4GALNT1, B4GALNT4, B4GALT7, B4GAT1, B4GAT1-DT, B9D1, BAALC, BABAM1,
BACE2, BAD, BAG3, BAG6, BAHCC1, BAHD1, BAIAP2, BAIAP2-DT, BAIAP2L2, BAIAP3, BAMBI, BANP, BARHL2, BARX1, BARX1-DT, BAX, BAZ1A, BAZ1B, BAZ2A, BAZ2B, BBIP1, BBLN, BBS1, BBS10, BBS12,
BBS4, BBX, BCAM, BCAN, BCAP29, BCAR3, BCAS3, BCAS4, BCAT1, BCAT2, BCCIP, BCKDK, BCL11A, BCL2L1, BCL2L11, BCL2L13, BCL3, BCL6, BCL7B, BCL7C, BCL9, BCL9L, BCLAF1, BCOR, BCORL1,
BCS1L, BDKRB1, BDNF, BDNF-AS, BDP1, BEAN1, BECN1, BET1, BEX4, BFAR, BFSP1, BHLHA15, BHLHE23, BHLHE40, BHMT, BHMT2, BICD2, BICRAL, BIN1, BIRC5, BIRC6, BIVM, BLCAP, BLM, BLOC1S3,
BLTP2, BMAL1, BMP4, BMP7, BMP8A, BMS1, BMS1P4, BMS1P4-AGAP5, BNIP1, BNIP3, BOD1, BOD1L1, BOLA1, BOLA2P3, BOLL, BOP1, BORCS5, BORCS8, BPGM, BPNT2, BRAF, BRAP, BRAT1, BRCA1, BRCA2,
BRD1, BRD2, BRD7P2, BRD8, BRD9, BRF1, BRI3, BRINP2, BRINP3, BRINP3-DT, BRIP1, BRIX1, BRK1, BRMS1, BRMS1L, BRPF3, BSCL2, BSG, BTAF1, BTBD10, BTBD19, BTBD2, BTBD6, BTD, BTG1,
BTG2, BTG2-DT, BTG3, BTK, BTNL9, BTRC, BUB1, BUB1B, BUB3, BX072579.2, BX284668.6, BX322559.1, BYSL, BZW1, BZW2, C10orf143, C11orf21, C11orf24, C11orf58, C11orf65, C11orf68, C11orf98, C12orf43, C12orf56, C12orf57,
C12orf60, C12orf75, C14orf132, C14orf39, C14orf93, C15orf40, C16orf95, C16orf95-DT, C17orf107, C17orf75, C18orf32, C19orf44, C19orf47, C19orf48P, C19orf53, C19orf67, C19orf81, C1D, C1orf159, C1orf174, C1orf35, C1orf50, C1QL3, C1QTNF12, C1QTNF6,
C2, C20orf204, C21orf58, C21orf91, C22orf39, C2CD5, C2orf15, C2orf42, C2orf76, C2orf92, C3, C3orf18, C3orf70, C3orf85, C3orf86P, C4orf46, C5AR2, C5orf22, C5orf47, C5orf52, C5orf63, C6orf120, C6orf47, C6orf62, C6orf89,
C7orf57, C8orf33, C8orf44, C8orf76, C8orf82, C9orf163, C9orf85, CA11, CA12, CA4, CA7, CA8, CA9, CAB39L, CABCOCO1, CABIN1, CABP4, CABP7, CABP7-DT, CACNA1A, CACNA1B, CACNA1E, CACNA1H, CACNA2D4, CACNB2,
CACNG4, CACNG6, CACTIN, CACYBP, CACYBPP3, CALCOCO1, CALCOCO2, CALHM6, CALM1, CALM2, CALM3, CALN1, CALR, CALR3, CALU, CAMK2B, CAMP, CAMSAP1, CAMSAP3, CAMTA1, CAND1, CAND2, CANT1, CANX, CAPG,
CAPN10, CAPN12, CAPN15, CAPN8, CAPNS1, CARD9, CARMIL2, CARS1, CARS2, CASP9, CASZ1, CAT, CATSPER2, CATSPER2P1, CATSPERD, CATSPERG, CATSPERQ, CATSPERT, CATSPERZ, CAV2-DT, CBARP, CBFA2T2, CBFA2T3, CBLB, CBLL1,
CBLL1-AS1, CBLN1, CBLN2, CBLN3, CBLN4, CBR4, CBX3, CBX3P2, CBX5, CBX8, CBY1, CC2D1A, CCDC106, CCDC107, CCDC117, CCDC12, CCDC124, CCDC125, CCDC126, CCDC137, CCDC137P1, CCDC138, CCDC14, CCDC140, CCDC142,
CCDC144A, CCDC144NL, CCDC146, CCDC148, CCDC15, CCDC150, CCDC157, CCDC159, CCDC163, CCDC167, CCDC17, CCDC174, CCDC181, CCDC183, CCDC186, CCDC192, CCDC27, CCDC47, CCDC51, CCDC57, CCDC59, CCDC61, CCDC62, CCDC63, CCDC66,
CCDC77, CCDC8, CCDC82, CCDC85C, CCDC86, CCDC88A, CCDC90B, CCDC92B, CCDC97, CCER1, CCER2, CCHCR1, CCM2, CCN2, CCN5, CCNA2, CCNB1, CCNB1IP1, CCNB2, CCNC, CCND1, CCND3, CCNDBP1, CCNF, CCNI,
CCNJ, CCNJL, CCNK, CCNL1, CCNL2, CCNP, CCNT1, CCP110, CCR10, CCSER1, CCT2, CCT3, CCT4, CCT5, CCT6A, CCT6P1, CCT7, CCT8, CCZ1B, CCZ1P1, CD101-AS1, CD164, CD22, CD47, CD53,
CD59, CD63, CD63-AS1, CD68, CD69, CD7, CD70, CDC14A, CDC14B, CDC20, CDC20-DT, CDC23, CDC25A, CDC25C, CDC26, CDC37, CDC37L1, CDC37L1-DT, CDC40, CDC42SE1, CDC45, CDC6, CDC73, CDCA2, CDCA3,
CDCA5, CDCA7L, CDCA8, CDCP1, CDH1, CDH18-AS1, CDH22, CDH26, CDH4, CDH8, CDHR1, CDIP1, CDIPT, CDIPTOSP, CDK1, CDK10, CDK11A, CDK11B, CDK13, CDK16, CDK19, CDK2AP2, CDK4, CDK5, CDK5RAP1,
CDK5RAP2, CDK5RAP3, CDK6, CDK6-AS1, CDK8, CDK9, CDKL1, CDKL3, CDKL5, CDKN1A, CDKN2A, CDKN2AIP, CDKN2C, CDKN2D, CDKN3, CDNF, CDO1, CDON, CDR2, CDR2-DT, CDS1, CDT1, CDX1, CDYL, CEBPA-DT,
CEBPG, CEBPZ, CECR2, CELF4, CELF6, CELSR1, CELSR3, CENPA, CENPBD1P, CENPC, CENPCP1, CENPE, CENPF, CENPI, CENPK, CENPM, CENPN, CENPP, CENPQ, CENPT, CENPU, CENPX, CEP131, CEP164, CEP170,
CEP170B, CEP192, CEP20, CEP290, CEP41, CEP44, CEP57L1, CEP68, CEP76, CEP83, CEP83-DT, CEP89, CEP95, CEP97, CEPT1, CEROX1, CERS2, CERS3, CERS6, CERT1, CES4A, CETN2, CETN3, CETN3-AS1, CFAP100,
CFAP100-DT, CFAP144, CFAP161, CFAP184, CFAP20, CFAP221, CFAP298, CFAP298-TCP10L, CFAP410, CFAP43, CFAP44, CFAP54, CFAP61, CFAP65-AS1, CFAP74, CFAP77, CFAP96, CFAP97D2, CFAP99, CFDP1, CFL1, CGGBP1, CGREF1, CHAC1, CHAD,
CHAF1A, CHAT, CHCHD2, CHCHD3, CHCHD4, CHCHD6, CHCHD7, CHD2, CHD4, CHD6, CHD8, CHD9, CHEK2, CHEK2P2, CHFR, CHGA, CHKA, CHL1, CHLSN, CHMP1A, CHMP1B, CHMP2A, CHMP3, CHMP4A, CHMP4B,
CHODL, CHPF2, CHPT1, CHRD, CHRDL2, CHRM3, CHRNA4, CHRNB1, CHRNE, CHST1, CHTF18, CHTF8, CHURC1, CHURC1-FNTB, CIAO1, CIAO2A, CIAO3, CIAPIN1, CIC, CIDEB, CIDECP1, CILP2, CIMAP2, CIMIP1, CINP,
CIRBP, CISTR, CITED2, CIZ1, CKAP2, CKAP2-DT, CKAP2L, CKAP5, CKM, CKMT2-AS1, CKS1B, CKS2, CLASP1, CLBA1, CLCN3, CLCN6, CLCN7, CLDN10, CLDN11, CLDN12, CLDN18, CLDN6, CLDND1, CLEC16A, CLEC1A,
CLIC1, CLIP1, CLIP2, CLIP3, CLK1, CLK2, CLK3, CLK4, CLN5, CLN8, CLN8-AS1, CLP1, CLPB, CLPP, CLPTM1L, CLPX, CLSTN3, CLTA, CLTC, CLTCL1, CLUH, CMC2, CMIP, CMTM1, CMTR1,
CMYA5, CNEP1R1, CNIH2, CNKSR2, CNNM2, CNNM3, CNOT1, CNOT10, CNOT2, CNOT3, CNOT6, CNOT7, CNPPD1, CNR1, CNTD1, CNTFR, CNTN5, CNTNAP1, CNTRL, COA1, COA3, COA5, COG1, COG2, COG5,
COG8, COL11A2, COL23A1, COL26A1, COL2A1, COL6A1, COL6A2, COL9A3, COLEC11, COLEC12, COLQ, COMMD1, COMMD2, COMMD6, COMMD9, COMP, COMT, COPB2, COPB2-DT, COPE, COPS2, COPS3, COPS4, COPS5, COPS7B,
COPS8, COPS8-DT, COPZ1, COQ5, COQ6, COQ7, COQ7-DT, COQ8A, COQ8B, COQ9, CORO7, COTL1, COX10, COX10-DT, COX16, COX17, COX18, COX4I1, COX4I2, COX5A, COX5B, COX6B1, COX7A1, COX7A2, COX7B,
COX7C, COXFA4L2, CPAMD8, CPAP, CPEB4, CPED1, CPLX1, CPM, CPN2, CPNE5, CPNE7, CPNE9, CPOX, CPQ, CPSF1, CPSF2, CPSF4, CPSF6, CPT1B, CPT1C, CPTP, CRABP1, CRACDL, CRADD, CRAT,
CRB3, CRBN, CREB1, CREB3, CREB3L2, CREB3L3, CREB3L4, CREBBP, CREBL2, CREBRF, CREBZF, CRELD1, CRELD2, CRIP1, CRIP2, CRIP3, CRISPLD1, CRK, CRKL, CRLF1, CRLS1, CRMP1, CRNKL1, CROCC, CROT,
CRPPA-AS1, CRTAC1, CRTC2, CRTC3-AS1, CRYBA2, CRYBB2P1, CRYBG1, CRYGN, CRYM, CRYZL1, CS, CSAD, CSE1L-DT, CSF2RA, CSGALNACT2, CSGALNACT2-DT, CSKMT, CSMD1, CSNK1A1, CSNK1A1P1, CSNK1D, CSNK1E, CSNK1G1, CSNK1G2, CSNK2A1,
CSNK2B, CSPG5, CSPP1, CSRNP2, CST3, CSTF2T, CSTF3, CSTF3-DT, CSTPP1, CT55, CT66, CT75, CTAGE1, CTBP1, CTDNEP1, CTDP1, CTDP1-DT, CTDSPL, CTF1, CTH, CTHRC1, CTIF, CTNNA1, CTNNA1-AS1, CTNNB1,
CTNNBIP1, CTNNBL1, CTNND1, CTNND2, CTPS1, CTR9, CTSA, CTSZ, CTTN, CTTNBP2NL, CTU1, CUEDC2, CUL2, CUL4A, CUL7, CUL9, CUX1, CWC15, CWC22, CWC25, CWC27, CWF19L1, CWF19L2, CWH43, CXCL12,
CXCL14, CXCL2, CXXC1, CXXC5, CXXC5-AS1, CYB5A, CYB5B, CYB5D1, CYB5D2, CYB5R2, CYB5R5, CYBRD1, CYCS, CYGB, CYKILR, CYLD, CYP1B1-AS1, CYP26A1, CYP26B1, CYP26C1, CYP27B1, CYP2E1, CYP2R1, CYP4F3, CYP4F8,
CYP4V2, CYP51A1, CYREN, CYRIB, CYS1, CYSRT1, CYTH2, CYTH3, CZIB, CZIB-DT, DAAM1, DAB1, DAB2IP, DACT1, DALRD3, DANCR, DAP3, DAPK1, DAPK3, DAXX, DAZAP2, DAZL, DBF4B, DBI, DBIL5P,
DBN1, DBNL, DBP, DCAF11, DCAF15, DCAF17, DCAF4, DCAF7, DCAKD, DCBLD2, DCDC2, DCHS1, DCLRE1C, DCP1A, DCP2, DCPH1, DCTN2, DCTN4, DCTN5, DCUN1D3, DCUN1D4, DCXR, DCXR-DT, DDA1, DDAH2,
DDB1, DDB2, DDHD1, DDHD1-DT, DDI2, DDIAS, DDIT3, DDIT4, DDN-AS1, DDOST, DDX1, DDX11L17, DDX19B, DDX23, DDX24, DDX25, DDX39A, DDX39B, DDX39B-AS1, DDX3X, DDX4, DDX42, DDX46, DDX47, DDX49,
DDX5, DDX50, DDX51, DDX54, DDX55, DDX56, DDX59, DDX59-AS1, DDX6, DEDD, DEDD2, DEF8, DEGS2, DELE1, DENND2A, DENND3, DENND4A, DENND6B, DEPDC1B, DERL2, DES, DESI2, DEUP1, DFFA, DGAT2,
DGAT2-DT, DGCR8, DGKA, DGKI, DGKQ, DGLUCY, DHCR7, DHCR7-DT, DHDDS, DHFR, DHH-AS1, DHODH, DHPS, DHRS2, DHTKD1, DHX29, DHX32, DHX33, DHX34, DHX38, DHX57, DHX8, DHX9, DIABLO, DIAPH1,
DIAPH3, DICER1, DICER1-AS1, DIDO1, DIMT1, DIO3OS, DIP2C, DIP2C-AS2, DIPK1C, DIRAS3, DISP3, DKK1, DKK3, DLC1, DLG4, DLG5, DLGAP1, DLGAP2, DLGAP4, DLGAP5, DLK1, DLL1, DLST, DLX1, DLX3,
DLX4, DLX6, DMAC2L, DMAP1, DMGDH, DMPK, DMRT1, DMRTB1, DMTN, DMWD, DMXL1, DNAAF10, DNAAF3, DNAAF5, DNAAF8, DNAH1, DNAH11, DNAH2, DNAH6, DNAH8, DNAH9, DNAI3, DNAJA1, DNAJA3, DNAJB1,
DNAJB11, DNAJB4, DNAJB5, DNAJB5-DT, DNAJB6, DNAJB9, DNAJC1, DNAJC11, DNAJC14, DNAJC16, DNAJC17, DNAJC18, DNAJC2, DNAJC21, DNAJC28, DNAJC3, DNAJC3-DT, DNAJC5B, DNAJC7, DNAJC9-AS1, DNAL1, DNASE1L2, DNM1, DNM1L, DNM2,
DNM3, DNMT1, DNPEP, DNTTIP1, DNTTIP2, DOC2B, DOCK2, DOCK4, DOCK6, DOCK8, DOHH, DOK6, DOK7, DOLK, DOLPP1, DOT1L, DOT1L-AS1, DPEP1, DPEP3, DPF1, DPH2, DPH3, DPH5, DPH5-DT, DPH7,
DPM3, DPP10, DPP10-AS1, DPP3, DPP4, DPP7, DPP9, DPY19L2P5, DPY19L3, DPY19L3-DT, DPY19L4, DPYSL2, DPYSL4, DPYSL5, DRAM2, DRAP1, DRC10, DRC3, DRC5, DRC9, DRG1, DRG2, DROSHA, DSCAM-AS1, DSCR4,
DSCR8, DSG2, DSTN, DSTYK, DTNA, DTWD1, DTX1, DUS1L, DUS2, DUS4L, DUSP1, DUSP10, DUSP15, DUSP19, DUSP23, DUSP6, DUSP7, DUT, DUT-AS1, DUX4L34, DVL1, DVL2, DYNC1H1, DYNC1I2, DYNC2H1,
DYNC2I2, DYNC2LI1, DYNLL1, DYNLRB1, DYNLT4, DYRK1A, DYRK1B, DYRK4, DYSF, DZANK1, DZIP1, E2F1, E2F3, E2F7, E2F8, E4F1, EAPP, EARS2, EBAG9, EBF3, EBF4, EBP, ECD, ECE1, ECE2,
ECEL1P2, ECH1, ECHDC2, ECRG4, ECT2, EDEM3, EDF1, EDRF1, EDRF1-DT, EEA1, EED, EEF1A1, EEF1A1P23, EEF1AKMT2, EEF1D, EEF1E1, EEF1G, EEF2, EEIG1, EFCAB10, EFCAB11, EFCAB14, EFCAB6, EFCAB6-DT, EFCAB7,
EFCC1, EFEMP2, EFNB2, EFS, EGFL7, EGLN3, EGR4, EHBP1, EHBP1-AS1, EHD1, EHD2, EHD4, EHHADH, EHMT1, EI24, EID1, EID3, EIF1, EIF1AX, EIF2A, EIF2AK1, EIF2AK3, EIF2AK3-DT, EIF2B1, EIF2B2,
EIF2B4, EIF2D, EIF2S2, EIF3B, EIF3D, EIF3F, EIF3K, EIF3L, EIF3M, EIF4A1, EIF4A2, EIF4A3, EIF4E1B, EIF4E2, EIF4E3, EIF4EBP3, EIF4G2, EIF5, EIF5A2, EIF5B, EIF6, ELAC2, ELAVL1, ELAVL2, ELAVL3,
ELAVL4, ELF1, ELF3, ELFN2, ELK1, ELK4, ELL, ELMO2, ELMOD2, ELOA, ELOBP2, ELOC, ELOVL2, ELOVL2-AS1, ELOVL5, ELP1, ELP4, ELP5, EMC1-AS1, EMC10, EMC2, EMC3, EMC4, EMC6, EMC7,
EMC8, EMC9, EMD, EME2, EMG1, EMG1-1, EMILIN2, EML1, EML2, EML6, EMX1, EMX2, EN1, ENAH, ENC1, ENDOG, ENDOV, ENG, ENO1, ENO1-AS1, ENOSF1, ENOX2, ENPP3, ENPP4, ENPP5,
ENSA, ENSG00000004866, ENSG00000100101, ENSG00000103200, ENSG00000105793, ENSG00000106540, ENSG00000111671, ENSG00000115239, ENSG00000118976, ENSG00000120709, ENSG00000123009, ENSG00000130703, ENSG00000132204, ENSG00000133961, ENSG00000144455, ENSG00000152926, ENSG00000158169, ENSG00000163156, ENSG00000164616, ENSG00000166272, ENSG00000166848, ENSG00000167774, ENSG00000168852, ENSG00000169093, ENSG00000170919,
ENSG00000171570, ENSG00000176007, ENSG00000176700, ENSG00000177173, ENSG00000177776, ENSG00000178636, ENSG00000178882, ENSG00000179967, ENSG00000180385, ENSG00000180867, ENSG00000181135, ENSG00000181222, ENSG00000181741, ENSG00000182347, ENSG00000183929, ENSG00000184414, ENSG00000185221, ENSG00000186184, ENSG00000186448, ENSG00000186493, ENSG00000187172, ENSG00000188223, ENSG00000188646, ENSG00000196096, ENSG00000196295,
ENSG00000196605, ENSG00000196826, ENSG00000196951, ENSG00000197744, ENSG00000197912, ENSG00000198106, ENSG00000200084, ENSG00000203709, ENSG00000203761, ENSG00000204060, ENSG00000204121, ENSG00000204352, ENSG00000204434, ENSG00000204791, ENSG00000204894, ENSG00000205018, ENSG00000205361, ENSG00000205464, ENSG00000206145, ENSG00000206828, ENSG00000213082, ENSG00000213120, ENSG00000213409, ENSG00000213434, ENSG00000213438,
ENSG00000213453, ENSG00000213539, ENSG00000213612, ENSG00000213644, ENSG00000213645, ENSG00000213904, ENSG00000214132, ENSG00000214289, ENSG00000214330, ENSG00000214439, ENSG00000214455, ENSG00000214796, ENSG00000214812, ENSG00000214867, ENSG00000214888, ENSG00000214900, ENSG00000215067, ENSG00000215146, ENSG00000215154, ENSG00000215237, ENSG00000215440, ENSG00000215447, ENSG00000215477, ENSG00000215734, ENSG00000215790,
ENSG00000215802, ENSG00000215909, ENSG00000216307, ENSG00000216331, ENSG00000216775, ENSG00000217643, ENSG00000217801, ENSG00000218672, ENSG00000218902, ENSG00000219993, ENSG00000220267, ENSG00000220635, ENSG00000220666, ENSG00000220734, ENSG00000220884, ENSG00000221990, ENSG00000223396, ENSG00000223473, ENSG00000223478, ENSG00000223508, ENSG00000223559, ENSG00000223635, ENSG00000223725, ENSG00000223734, ENSG00000223825,
ENSG00000223920, ENSG00000224032, ENSG00000224097, ENSG00000224157, ENSG00000224167, ENSG00000224277, ENSG00000224311, ENSG00000224318, ENSG00000224358, ENSG00000224441, ENSG00000224448, ENSG00000224467, ENSG00000224505, ENSG00000224540, ENSG00000224555, ENSG00000224629, ENSG00000224669, ENSG00000224677, ENSG00000224689, ENSG00000224786, ENSG00000224829, ENSG00000224861, ENSG00000224887, ENSG00000224897, ENSG00000224988,
ENSG00000225138, ENSG00000225169, ENSG00000225194, ENSG00000225238, ENSG00000225293, ENSG00000225386, ENSG00000225402, ENSG00000225422, ENSG00000225446, ENSG00000225510, ENSG00000225511, ENSG00000225521, ENSG00000225585, ENSG00000225642, ENSG00000225760, ENSG00000225774, ENSG00000225871, ENSG00000225880, ENSG00000225905, ENSG00000225975, ENSG00000225981, ENSG00000226040, ENSG00000226043, ENSG00000226121, ENSG00000226268,
ENSG00000226425, ENSG00000226427, ENSG00000226549, ENSG00000226564, ENSG00000226747, ENSG00000226767, ENSG00000226803, ENSG00000226819, ENSG00000226853, ENSG00000226856, ENSG00000226864, ENSG00000227014, ENSG00000227018, ENSG00000227036, ENSG00000227110, ENSG00000227195, ENSG00000227376, ENSG00000227397, ENSG00000227540, ENSG00000227671, ENSG00000227706, ENSG00000227725, ENSG00000227775, ENSG00000227799, ENSG00000227910,
ENSG00000228175, ENSG00000228201, ENSG00000228236, ENSG00000228265, ENSG00000228274, ENSG00000228293, ENSG00000228323, ENSG00000228327, ENSG00000228350, ENSG00000228393, ENSG00000228404, ENSG00000228450, ENSG00000228624, ENSG00000228791, ENSG00000228801, ENSG00000228917, ENSG00000228918, ENSG00000228956, ENSG00000228966, ENSG00000228998, ENSG00000229106, ENSG00000229388, ENSG00000229539, ENSG00000229590, ENSG00000229666,
ENSG00000229766, ENSG00000229782, ENSG00000229947, ENSG00000230043, ENSG00000230124, ENSG00000230185, ENSG00000230198, ENSG00000230204, ENSG00000230258, ENSG00000230310, ENSG00000230521, ENSG00000230626, ENSG00000230690, ENSG00000230710, ENSG00000230910, ENSG00000230955, ENSG00000230997, ENSG00000231147, ENSG00000231154, ENSG00000231240, ENSG00000231304, ENSG00000231588, ENSG00000231770, ENSG00000231793, ENSG00000231808,
ENSG00000232098, ENSG00000232187, ENSG00000232212, ENSG00000232230, ENSG00000232298, ENSG00000232549, ENSG00000232742, ENSG00000232789, ENSG00000232874, ENSG00000233028, ENSG00000233058, ENSG00000233073, ENSG00000233098, ENSG00000233246, ENSG00000233347, ENSG00000233396, ENSG00000233509, ENSG00000233529, ENSG00000233656, ENSG00000233780, ENSG00000233797, ENSG00000233806, ENSG00000233836, ENSG00000233918, ENSG00000233966,
ENSG00000234091, ENSG00000234261, ENSG00000234355, ENSG00000234402, ENSG00000234494, ENSG00000234509, ENSG00000234515, ENSG00000234629, ENSG00000234678, ENSG00000234709, ENSG00000234713, ENSG00000234773, ENSG00000235010, ENSG00000235042, ENSG00000235051, ENSG00000235159, ENSG00000235214, ENSG00000235415, ENSG00000235554, ENSG00000235790, ENSG00000235926, ENSG00000235945, ENSG00000236200, ENSG00000236269, ENSG00000236355,
ENSG00000236514, ENSG00000236591, ENSG00000236751, ENSG00000237194, ENSG00000237264, ENSG00000237276, ENSG00000237298, ENSG00000237436, ENSG00000237580, ENSG00000237643, ENSG00000237669, ENSG00000237716, ENSG00000237782, ENSG00000237947, ENSG00000238021, ENSG00000238286, ENSG00000239332, ENSG00000239443, ENSG00000240063, ENSG00000240132, ENSG00000240761, ENSG00000241439, ENSG00000241572, ENSG00000241661, ENSG00000241721,
ENSG00000241889, ENSG00000242358, ENSG00000242411, ENSG00000242687, ENSG00000242960, ENSG00000242992, ENSG00000243024, ENSG00000243085, ENSG00000243479, ENSG00000243680, ENSG00000244086, ENSG00000244490, ENSG00000244541, ENSG00000244627, ENSG00000244649, ENSG00000245281, ENSG00000245322, ENSG00000245526, ENSG00000245552, ENSG00000245662, ENSG00000245694, ENSG00000245904, ENSG00000245910, ENSG00000245958, ENSG00000246250,
ENSG00000246596, ENSG00000246982, ENSG00000247199, ENSG00000247324, ENSG00000248015, ENSG00000248101, ENSG00000248118, ENSG00000248334, ENSG00000248740, ENSG00000248767, ENSG00000248925, ENSG00000248955, ENSG00000249085, ENSG00000249129, ENSG00000249149, ENSG00000249249, ENSG00000249266, ENSG00000249359, ENSG00000249494, ENSG00000249590, ENSG00000249673, ENSG00000249898, ENSG00000250039, ENSG00000250299, ENSG00000250385,
ENSG00000250600, ENSG00000250692, ENSG00000250711, ENSG00000250853, ENSG00000250900, ENSG00000251204, ENSG00000251273, ENSG00000251396, ENSG00000251445, ENSG00000251450, ENSG00000251535, ENSG00000252211, ENSG00000253125, ENSG00000253213, ENSG00000253218, ENSG00000253224, ENSG00000253320, ENSG00000253394, ENSG00000253477, ENSG00000253483, ENSG00000253552, ENSG00000253563, ENSG00000253582, ENSG00000253603, ENSG00000253606,
ENSG00000253618, ENSG00000253633, ENSG00000253669, ENSG00000253688, ENSG00000253720, ENSG00000253798, ENSG00000253799, ENSG00000253852, ENSG00000253884, ENSG00000253917, ENSG00000253954, ENSG00000253959, ENSG00000254010, ENSG00000254013, ENSG00000254064, ENSG00000254454, ENSG00000254479, ENSG00000254553, ENSG00000254670, ENSG00000254692, ENSG00000254706, ENSG00000254727, ENSG00000254732, ENSG00000254733, ENSG00000254762,
ENSG00000254779, ENSG00000254791, ENSG00000254860, ENSG00000254929, ENSG00000254973, ENSG00000255136, ENSG00000255139, ENSG00000255166, ENSG00000255182, ENSG00000255193, ENSG00000255198, ENSG00000255234, ENSG00000255236, ENSG00000255292, ENSG00000255330, ENSG00000255432, ENSG00000255507, ENSG00000255508, ENSG00000255513, ENSG00000255517, ENSG00000255533, ENSG00000255585, ENSG00000255642, ENSG00000255730, ENSG00000255734
